# superficial stratum of Hb

Organism: Mus musculus (genes given as human orthologs)
Source: Harmonizome dataset Allen Brain Atlas Adult Mouse Brain Tissue Gene Expression Profiles
Set type: tissue
Association: gene-tissue associations by differential expression of gene across tissues
Measurement: gene expression by in situ hybridization

High expression (838):
DDX59, PDE12, TSPAN13, DYRK1B, LAMC3, LBX1, MEIOB, ZMYM2, CRAMP1, MITF, LBH, RRM2, RAB7A, CTDNEP1, PSME3, RSPO3, OR14J1, KMT5A, PXYLP1, CTNNBIP1, GFRA1, XPO6, SNRNP48, WAC, INSYN1,
FAM163B, CLEC18B, USP18, VAV2, SCUBE1, VWA3B, NEK7, PLEKHG5, RAP1B, MPHOSPH10, ZSWIM8, GREM1, CNNM2, FAM216A, HENMT1, NWD2, GDAP1L1, CLVS2, SULF1, FRY, C6orf62, BAZ1B, IRX1, TMEM222, SEPTIN3,
RTL6, ZNF146, GPR139, PRKAR2A, SLC2A13, LAMA5, TPST1, FBXO21, WDR91, PDZD8, FAM32A, PRKCQ, HAO2, SAR1A, NCK2, SCRN1, IQUB, UBXN1, FAM50A, TAC3, AP3B2, WFIKKN2, MTA2, SDAD1, AP3B1,
SLC25A23, DPP7, TNR, PLCD3, UTP18, HJV, INTS3, PCGF5, GPRIN2, CHRNA10, MINAR1, CCT2, KIF9, MAP3K6, LUC7L2, PRORP, CBLN2, NTNG2, AMER3, VRK1, VSTM2B, NECAB2, LOC100506944, GSTM2, KLRB1,
CHST2, TRIM36, ABHD13, NSMCE4A, PTPDC1, TASOR, FZD7, SLC7A11, RELCH, CLTRN, LTAP1, RPS17, TMEM89, SYTL1, SERPINF2, PNP, SCUBE3, UTP4, SLC13A4, NXT1, PSMA1, MVB12B, PJVK, MBD2, NCBP2,
EIF3L, CSRP2, PLK5, ZKSCAN5, PCMTD2, SLC25A51, PDX1, CABLES1, ID1, VHL, WDR38, WDR43, CD63, RBM12B, ANO1, LZTR1, DENND2B, MCUB, UBP1, CDK14, PUS10, TNFRSF25, RTF1, LRRTM4, GPR151,
CLDN4, SH3GL1, MED13, CBFA2T3, FLCN, NAPA, ZMYM4, CFAP157, MMUT, QTGAL, GFOD1, CNST, RAB21, LIN7C, CPOX, FUT7, MDFI, MORN2, GRIK4, RCC2, RYBP, LOC100129520, LOC102288414, RYR2, EFHC1,
KLHL2, FER, LRATD2, RING1, SSNA1, EHD3, CACNB3, ZNF18, ITGB2, MRPS15, RAP1GAP, ZFAND6, KLF13, SRSF3, OBSCN, DSP, TRMU, SMARCC2, DCAKD, MARK2, FAM161A, TMPRSS15, DNAAF3, ORAI2, TRIM32,
CNMD, DNAI4, CTSC, PUDP, WFDC1, AGL, ARPC2, CAPSL, GANAB, TDO2, ZBTB16, PPIL6, FHAD1, MMP8, NECTIN2, KRI1, SLC35G1, CFAP36, EPHA7, CDC23, ITCH, MAPK1, WDFY1, RPL13, ACKR2,
CEP112, SPNS2, GRIP2, SLC39A6, CHD3, LRRC46, PRRC2B, CAPG, CDHR4, VPS35, CYS1, TBC1D9, CHRNB3, SLC39A12, SND1, LOC100652824, CACFD1, HOATZ, KISS1R, XKR9, RSPH3, MED16, ARRB2, KLK14, LYPD5,
C5, GDPD5, SEMA3D, LRP8, NTF3, SPAG7, MRPL50, NPTX2, RNASET2, AK5, FADS2, USP19, ZIC5, POU4F1, MYEF2, CFAP70, LPCAT1, CCDC187, PNPLA1, YTHDC1, CHST7, GIGYF2, SEMA5A, ZNF579, TMEM38A,
UAP1L1, DEF8, RAD23B, AMIGO2, LVRN, SPAM1, TTC16, HAUS5, DUS3L, KLHL22, AASS, TUBGCP5, ZSCAN26, SMAD4, PCNX4, DGAT2, IFT46, FOXK1, CFAP141, C3orf70, STXBP3, CXXC1, PARP4, EMG1, VPS13C,
CHRNA3, RPS10, TFRC, ROBO1, ATF7IP2, MFN2, TGFB2, MYO7A, OPRM1, TCP11L2, SPX, CCND3, PLCH2, COL5A3, INMT, XPR1, PCGF6, PTPN14, PABPC1, HFE, LCT, HNRNPAB, HEPHL1, CHST10, PABIR1,
TMEM176B, RFX3, TMEM131L, ELFN1, ARHGAP39, CYP7B1, MNMIP1, MICOS13, LY6G6C, GALNT7, RIBC2, SNRPD1, TRAPPC14, HDAC1, ECI1, DNALI1, MSS51, CECR2, SLC26A1, STXBP4, ITGA9, AIFM3, RBM15, TUBGCP2, MMP28,
PIGB, ZNF778, PHF2, FAM133B, PDLIM4, CARMIL1, ISG20, INSRR, DNAH2, EZH1, MYRFL, DDX18, ABCA12, DNAH12, KIF11, TRPM3, BTNL2, NPM3, ABHD17C, SYT6, ARID4B, SPAG16, ANAPC16, QRICH2, BTBD3,
CLPS, STON1, ACOX1, SMURF2, ERMAP, UGT3A1, LRP6, HMCES, B3GNT4, RAMP2, NDC1, FREM1, CFAP161, BLTP2, TEKT1, CPSF6, LHFPL2, KLHL34, TBX22, CNOT6L, IQGAP2, CACNA1E, PCP4, TDRD1, PIK3C3,
ARL1, DYNLRB2, RGN, NRN1, TMEM150C, SPEN, MAN2B2, AQP3, RPL27A, SOAT1, LRRC3B, ITGA7, MTMR1, RCN3, MSX1, KMT2C, ZNF644, MUSK, CHRNA4, DIDO1, YTHDF1, C4orf36, GAL3ST2, NT5E, AOPEP,
PRRG4, MYO3B, TMEM108, SEC24D, C1QL2, PHF5A, JRKL, CD9, NPR1, GRK1, PCDH10, KRT71, EXOC4, CTNNB1, TAOK2, PEA15, C1GALT1C1, CADM2, ELOVL7, KCTD19, AGO2, MXRA8, GDF2, EFHC2, TNIK,
CA9, OXGR1, GPR4, MAP10, METTL27, PRSS36, TM4SF20, MCM3, TSC2, COL4A5, RNF215, LGALS3BP, TOP1, BMF, SYN3, ZSWIM4, EEF1A1, PDIA6, TM2D2, MED29, ZNF585A, ZNF787, ZNF608, AEBP1, RRM2B,
DRC11, NR2C2, CCR10, PROX1, OTX2, TMEFF2, PPDPF, SPAG8, IRX2, PLOD2, KPNB1, TCTN2, IL1RAP, TARDBP, SSB, AHCYL2, CLDN2, TNFAIP2, SORBS3, SH3BP4, MED25, KRT40, ARHGAP30, NUP153, HNRNPL,
CACTIN, RBM10, EHMT1, SRSF9, MEIOC, SHISAL1, CCL25, ALOXE3, STX3, TPT1, EP300, ROBO3, EHD1, H2BC4, ZDHHC18, SLC26A11, TMEM74, HNRNPF, TSPAN33, PCOLCE, UBE2L3, FAM3B, GATA1, B3GNT2, NNAT,
KMT5B, CD109, MVP, TTC29, EXOC3L2, CRLF1, PRR9, SRSF10, NECAB3, ZNF512B, MESP1, CCDC60, TAFA4, CDH9, DAPK1, MME, SNTB1, RNF114, PRKAA2, OSBPL2, DLEC1, DNAH9, MFAP3, NID1, TTLL8,
IDH2, RASL10A, HOMER2, ZNF277, PPP1R13B, GPR179, SERPINH1, ASB14, NCKAP1, SBF1, SH2D1A, UGGT2, COL8A1, BMPR1A, DDX55, SMIM5, RNF220, HNRNPH3, KIF1C, CIDEA, HYOU1, XPO1, OFD1, CLPSL2, CLEC14A,
MLF1, METTL2A, GRK5, TNFSF8, ADIPOR1, ENDOG, DDN, EPS8L2, VPS9D1, PITPNM2, TTC36, TOM1, HM13, RSPO4, OSM, VPS13B, FAM167A, TAFA2, OTOP3, TRPV4, C2CD5, ENKUR, CCDC18, H1-2, B3GAT1,
PARVB, ZPBP, LRRD1, PIK3C2G, MMP10, GSTK1, CTNS, SPA17, AGXT2, TESC, PURG, PPP1R1B, RPL22, CCDC17, MAP3K8, CCDC97, MTR, MMP14, MAOA, NOL4L, ATF5, UBALD2, GKN2, NME7, KCTD8,
MORN1, LRRC43, PIP5K1A, CDC42EP4, SMPDL3A, CKMT2, GNL2, MTFR1L, AQP1, BAG4, ALDH6A1, ST6GALNAC2, NDST1, KDM6A, PHF8, PRDM4, SNTG1, PMM2, MOSMO, ACE, HAUS1, SLC38A11, NOP58, RASAL2, CFAP65,
FAM234A, SKIC8, SYNJ2BP, FAU, TMEM72, TLCD2, SSBP1, RIN3, TIAM1, SLC25A41, LATS2, MTHFD1, SLC35E2B, UBXN10, LIAT1, CDK5RAP3, RPP25L, PRPS2, KCNH6, CHTF8, ADAMTSL1, PHF13, RARRES2, MTDH, TRIM11,
RIC1, MSI1, ECRG4, RPS3, KCTD20, CPT1A, SMOC2, ARPC5, GTPBP10, LYRM4, RHOT1, HIPK1, HBP1, MYOC, MMD2, ABCA4, NOS2, APIP, CPXM1, DNAJC3, STEAP1, DNAH6, DALRD3, CCNK, GPR160,
CLCN3, HSPA2, C2CD4C, TTR, AKNA, SLC38A5, SREK1, ATP11A, NID2, GK, PIWIL4, TTC38, LYZ, PTER, NDUFB7, WDR86, CNPY1, AMT, GLI2, SLC5A6, REV1, EML5, CPD, CCDC169-SOHLH2, AKAP8L,
CFAP126, AURKAIP1, CLEC4A, TSKU, CNNM1, EFS, DUSP4, TNFAIP8, LOC102723903, OR10Q1, KRTCAP3, CFAP44, RNF122, SLC12A2, RGCC, DNMT3L, ENOX1, HDGFL2, ARMCX2, ATG9B, PIP5K1B, RANBP10, ITPRIPL2, GNS, SETX,
CLP1, LCN9, COL8A2, WBP1, TTC5, PDZD11, JMJD1C, CHMP3, GRK4, RGMA, CHCHD4, KCTD14, GTPBP1, TPRKB, VANGL1, AK7, RPL11, HSPB6, EEF2KMT, AGO3, SAXO5, CYC1, FAM181B, RSPO1, SLC23A3,
FERMT2, EPHX2, CROCC, CDPF1, SYF2, CORO2B, PRRC2C, CXCL12, MOSPD2, IL40, ZIC1, PPP1CB, TSGA10, GABBR1, P4HB, ATG13, GBP2, TTC21A, RPS15, ADAMTS3, B4GALT3, SLC27A3, DHX32, SIPA1L3, DYNC2LI1,
EPHA1, MUS81, IZUMO3, DBI, PMVK, ATAD5, CCDC38, HPSE2, DENND6A, SUCLG2, DNASE1L2, CFAP69, ATR, TMTC1, SYT15, BICRA, DHRS9, SRPX2, CHP2, NPRL3, HECTD4, VPS35L, WWC1, FPR2, CDH26,
DHX35, CDC27, SH3BGRL2, SUZ12, LZTS1, ZCRB1, STUM, KMT2E, RB1CC1, POSTN, ADGRG7, SNF8, VWA3A

Low expression (743):
KAT2B, LEPROT, SINHCAF, ERBB2, DPAGT1, GJD2, TOR4A, ALG14, DUOXA1, BDKRB2, CCKAR, LINS1, TESMIN, RPS13, TRAPPC2L, SKA2, ADGRL2, CHEK1, GDF7, RCAN1, SCN11A, GABRP, TMEM100, RHCG, FGR,
MCM5, NPFFR2, CLEC1B, SLC31A2, SERPINE1, PDE4A, ADCY3, CYP7A1, DLX1, FIMP1, DLX2, SPON2, WDR18, DLX5, NR4A1, GALNT12, RPS6KA6, SFRP1, NSUN5, PAX3, MDFIC, CHRNB1, ACBD6, PEX5, PCDHB4,
SPATA19, DOK5, KLK12, CTF1, PRSS12, TNNI3K, CRYBB1, RNF138, AGTR1, FBLN2, TNNI3, APLF, SBSN, TMEM11, VIL1, SARS2, ETV6, CMC1, TUT1, CYFIP2, GTF2H4, CCN2, ADAM33, AMELY, TAF1D,
CAVIN2, OXT, DIO3, BBLN, MSRB2, HAS2, TXK, ADCY7, FOXB1, SLC16A14, NRAP, MTF1, RARA, DCAF17, NEUROD4, CXCL16, NHERF4, PXN, BAIAP2L2, ARHGEF12, SLC4A10, FSTL3, UBD, LRIT2, PCDHB12,
STC1, LGALS4, VPS37A, B4GALT6, RAX, DET1, TNFSF15, SGCD, GADD45B, TIMD4, MYBPC3, GREM2, TNFRSF12A, FSCN2, SLC35F5, GUCY2F, COL4A2, WDR11, RBMX2, TMC1, TBATA, ZNRF2, PFKFB2, MAT1A, PAX8,
ATP12A, STIL, ETV3, FGF9, CBY3, RAB7B, CRHR1, SLC32A1, INTS9, MYH11, HSF2BP, P2RY2, FGF20, LOC100505478, LHX4, ZSCAN20, MPZ, GPR174, TYMS, HSD17B2, PCDHB14, PRDX2, MARVELD2, GBA1, FBF1,
PSMA8, ZNHIT1, NNMT, KCNMB3, LIPM, GARIN2, HARS1, AKAP3, KRT7, RABEP2, NSL1, EVA1A, CHMP1A, KLK3, FEZ2, COX6B1, UNCX, LAIR1, UGT1A4, SDR16C5, SH3BP5L, PITX3, DTYMK, NAA10, SIGLEC10,
ASGR1, UBE2F, SYN1, TEX10, LYZL1, CYP4F8, CYB561A3, GPANK1, PPP2CA, PDGFA, LSM4, DEPP1, SPOCK1, MTBP, HNF1B, DCTD, DIABLO, ADAM7, PCSK1, CARD11, HDLBP, DSG1, OSBPL6, PPP1R7, GTF2H2,
SLC10A6, SLC26A8, WNT5B, CCR9, RELB, ADSS2, RP9, FGL2, MUC6, RXFP1, SEMA4F, PRKD3, NQO2, LGALS2, MS4A6A, ZP2, SNAPC5, GAL3ST4, GOLT1A, PRPF3, ZNF420, ACKR3, GNE, ADH7, IL38,
PDLIM1, GPR87, KASH5, PKP1, FGFRL1, EMD, PRSS56, KNL1, GNAT1, L2HGDH, PCMTD1, ABHD11, DUSP23, P2RX3, PXK, CLIC5, C2orf80, TMEM150B, LRRC49, AKAP1, FAM241B, SAPCD2, SSTR5, SERPINI1, RIPPLY3,
LRP2BP, MYBBP1A, SPINT1, BCL2L12, CRLS1, ENTPD6, PIPOX, MANEA, TOP2A, HLCS, ACP7, RUSC1, ADM, GPAA1, MAPK14, GAS1, MCRIP2, PPIP5K2, NFS1, ACADVL, IL20RB, LRRC26, LSM2, TMEM143, CIDEC,
SLC11A2, OR51F2, RUNX1, PCP2, GALNT5, ZMAT5, OTOA, MRPS12, TM2D1, MTRES1, METRNL, VWA2, HESX1, EPS8L3, TIMM17A, ADAMTSL5, TUT7, TMEM97, APOA5, DNAJB12, NPHP1, HTRA1, EPB41L5, ADAM19, SAA1,
ELAC2, IGF1, MDGA2, DDX27, ADA, HTR1B, ADAM9, E2F4, S100A9, LPAR2, BRAT1, TMEM125, FBXL8, TMEM101, SBNO1, CNR2, WASHC1, ZBTB48, STUB1, G3BP1, TRH, GRIPAP1, GNAZ, CCDC70, PRPH,
SIRT5, HEMK2, PLB1, FAM149B1, ARHGDIG, RIOK3, SART3, VPS18, MSH4, PHOX2B, SCN4A, S100G, SLC2A3, SEMA3A, FNDC3A, CLTA, MYRF, OAZ3, ST8SIA5, AKR1B10, IRF6, TSGA10IP, TAF4B, MTHFD2, FGF12,
CAMKMT, DPF2, STIM1, EEFSEC, GALNT11, IL33R, OR8H1, SPEM1, SLX4, AHRR, SPDL1, MTERF2, PPM1M, THOC3, BATF3, ABCB11, ERICH6, RAC2, KLHL18, PHTF1, RBCK1, UGP2, GNB5, IGF2BP1, PROC,
CASK, MYPN, CMTM4, CHRM4, TEX28, ZNF654, KCNK18, TMEM50B, CEACAM1, EVA1C, SLCO4A1, KCNV2, OR52D1, FCRL1, STAC2, DMAC2, OMG, MRPS18B, FDX1, ADISSP, POLR2K, RCC1L, PAM16, ACKR1, LMOD2,
PIK3R5, RBSN, CHST4, ANKS6, ZNF516, BAG2, DEXI, HPGDS, PLD4, BUD23, GHRL, MSLN, ARSA, LSM12, SUMO3, RUNX3, RAB9A, CALCRL, PARP16, C19orf81, FBXO46, CST11, IL9R, LMO2, CD1D,
SIX1, VPS72, AP4B1, PTCD2, CTH, GUK1, ABHD16A, ANKRD16, CDH16, MELK, ADGRG6, ADAMTS2, AURKC, NBR1, CPB2, TLX1, SLC45A3, TMEM14A, MYO5A, NUP35, VKORC1L1, SPATA21, MBNL3, SLC19A2, CAPZA3,
DNAJC21, ANKRD49, SLC16A4, PDE6D, TRPM2, USP25, SLC6A3, ATP5MF, HCAR2, SIRT3, NTM, GGT1, GRPR, BBS10, MFSD6L, PDCL, UGT2B10, PLLP, APOA4, SSTR3, TRNAU1AP, FGF21, SLC35F2, APBB3, BHMT2,
FOXD3, MYB, CASP9, PGLYRP2, KIAA1328, GMFB, ADRB2, TMEM128, OR6F1, SPIRE1, TBXAS1, MFSD2B, CPLX4, SCYL1, VPS41, CDKN2B, HGF, SZT2, TFCP2L1, MRPL45, SLC38A7, LOX, RGS7, GOT1, RRP36,
FKBP6, PGR, SERPINA9, SMARCC1, OR11A1, COQ5, RWDD2B, RARRES1, SPACA4, OXTR, FBXL7, COL6A1, SMPDL3B, FBRS, BMPER, BUB1, RNF208, PTPRT, NEK2, DYNC1I1, COMMD8, MNX1, BNIP3, CALN1, LDOC1,
ZMYND15, GSTA3, KCNC4, PTGIR, THTPA, PLK1, BID, GFI1B, AQP8, MOAP1, SLC17A5, ALDH1L2, KATNBL1, HOXC11, BCDIN3D, STN1, FBN2, GRIN1, HIRIP3, NT5C1B, TRIB2, GLIS2, TFAP2A, PNCK, YARS1,
CACNA2D3, EFNB1, EFNA3, OR51D1, SYTL5, EEA1, MATN3, ZNF202, MYBPC1, TRIQK, SDF2, ISL1, PDCD11, LIG1, HACD2, AKTIP, BACC1, SDK1, XIRP1, CMKLR1, SAP18, HOXC6, AUNIP, FILIP1L, ACSBG1,
CASP4, SATB1, CLIP4, NAE1, C3orf62, F2, BTF3L4, PLAAT5, ITIH1, SLC35H1, TMEM39B, RAB30, NUDT21, WDR70, PRMT3, SYCN, ENAM, GFRA4, YARS2, UPK1A, TFEC, CCN3, RBL1, TRIM25, CDC6,
GJD4, CA1, EFNA5, PROSER1, AKR1C3, SH3BP1, BNIPL, SESN3, AKAP8, OR51B6, MFNG, INSYN2A, YBX2, MYH14, WDR31, TNFAIP3, ADAM20, ARFGEF1, FAF1, DMTN, PRELID3A, PAPOLA, AR, TMC2, MMP11,
KANSL2, GUCY2C, SLA, RIOK1, APC, NTF4, ICAM2, LCMT1, CAPN9, CAMSAP3, RALBP1, FOXA2, NEGR1, CWC25, PLA2G4A, LAMB3, SI, FBXO28, RPS6KA5, F7, IRGC, SPATA9, HIP1, TRA2A, USP10,
CLDN9, DPYSL4, AKAP6, SLC35B2, INTS7, IDH3A, PROCR, AQP5, N4BP2L1, ITFG1, GDPD3, TTLL1, MGP, MRGPRX2, ZNF217, PPP1R35, DLX3, PEMT, CYTL1, PLXDC1, MTF2, GHRHR, ARL5C, DVL2, SHROOM2,
KLK9, SDR39U1, DOK4, C1orf116, SPINK5, COPS8, IGF2BP3, MANBAL, RXFP4, SRGAP2, TSSC4, LMBR1L, TMIGD1, RGS14, MGARP, UBL3, IFNAR1, MAPK6, NMRK1, SLITRK1, USP43, ITPRIP, CDX2, MPO, IL17D,
ZNF250, P2RY12, HYCC2, CYBC1, CLPTM1L, B3GNT8, MCEMP1, OCM, STX7, DUS1L, IKBKB, GABRA3, TLE6, ZCCHC8, SMARCA2, TAOK3, EXOSC5, GCH1, ANGPTL1, ACKR4, LAMA3, RUSC2, GAB2, NDUFA6, SAMD15,
PCDHAC2, RPH3A, RWDD4, STBD1, CCL19, ADGRF2P, DIO2, TFPT, PRPF8, LEFTY1, MAGEH1, IGF2BP2, SLC51A, FBXO2, ALDH3A1, RAB2B, SCAMP3, FHL5
